Compound: NSC-105827
Species: Homo sapiens
Database: DGIdb

Targets (10):
- ALDH1A1 (aldehyde dehydrogenase 1 family member A1): DTC
- ATAD5 (ATPase family AAA domain containing 5): DTC
- EHMT2 (euchromatic histone lysine methyltransferase 2): DTC
- GALR3 (galanin receptor 3): DTC
- HTT (huntingtin): DTC
- PAX8 (paired box 8): DTC
- PLK1 (polo like kinase 1): DTC
- S1PR1 (sphingosine-1-phosphate receptor 1): DTC
- S1PR4 (sphingosine-1-phosphate receptor 4): DTC
- SMAD3 (SMAD family member 3): DTC
